SP9 (Sp9 transcription factor)
Homo sapiens, ChEA3 tissue library, retina

Content: genes co-expressed with the factor in samples of this tissue

Co-expressed genes (300):
FAM163B, RP11-432M8.2, RP11-126O22.3, RP11-126O22.10, RP11-126O22.4, PRAMEF35P, ZNF519P2, RP11-126O22.5, RP11-126O22.9, FTH1P14, RP11-126O22.11, FAM47A, RP11-126O22.8, RP11-126O22.1, AC079325.5, RP11-126O22.6, AC136616.3, ARL2BPP1, RP11-126O22.7, IGHV3-22, RP11-126O22.2, MTCO1P49, NMNAT1P2, RP1-20N18.10, CT47A11,
FAM166AP2, RP11-81M19.1, B4GALNT2P1, FTHL17, RP1-90J4.2, RP11-809F4.4, PIEZO1P1, RP11-432L12.1, RP11-810K23.7, RP4-608O15.4, RP11-528A4.3, SOCS2P1, IGHVIII-38-1, OR4C49P, AC103563.6, OR6C73P, MBD3L3, NEK4P3, KIF19, CTD-2195M18.2, TCF15, RP1-37N7.5, ASMT, PYY, SLC38A5,
CD7, KCNS3, MEIOB, PRAME, IGHVIII-13-1, IGLVIVOR22-1, AC092568.1, IGHVII-30-1, OR4K6P, MTND4LP19, OR11N1P, ZDHHC22, EVX2, PPP1R27, RP11-351E7.2, CSHL1, RP11-429P7.1, NPW, TCF24, MFNG, IGLC4, RP11-118M12.2, RP11-390F10.3, RP11-1109M24.12, IGHV3-33-2,
RP11-110F24.1, RP3-477M7.6, MBD3L2, SIGLEC27P, HRH3, HBQ1, XTBD1, DDN, GJC2, RP11-746M1.8, SSU72L6, OR4S1, GFRA3, SPATA31E2P, AC008069.2, TRIM51CP, F12, SLC20A1P3, LHX3, ZFYVE9P2, RAC3, RP11-196G18.1, RAPGEF5, DMBX1, DUSP2,
KLRG2, YPEL5P3, PHB1P17, PPP1R26P3, DUXAP3, BCAS2P3, FTH1P26, OR10B1P, HAS1, H2BC26, SMC6, OR51AB1P, RP11-403N16.5, SH2D2A, SDK2, GEN1, AC004556.1, HSPE1P20, AMN, PTCH2, KCNN1, AC005229.5, GEMIN5, KRABD5P1, KCNH6,
AC068135.1, CRELD2, GTF3AP5, INHBE, FAAHP1, CSKMT, FAM163A, AC008746.10, ABCD1P2, DEFB110, RPSAP35, MTND2P7, CTD-2200P10.1, MATK, H3C6, TTI2, CAMKV, MCC, TMEM190, GABRA5, AC009969.1, TRIM65, PUS7, NOS2, CRABP2,
PRAMEF26, TRIM49C, RP11-432I13.6, PLPPR5, VN1R10P, CNIH4, CT476828.21, CT476828.5, FSCN1P1, C3orf80, RP11-613M10.8, GXYLT1P2, AC003045.1, LIN28B, C7orf33, ARHGAP9, CLPTM1LP1, CCDC88C, IGLL3P, SPON2, EFCAB10, RP11-432M8.11, PRR20C, HM190170.1, ZNG1A,
PRAMEF9, JAG2, KRTAP10-3, RP11-10F11.4, EPHA8, RP11-338N12.1, DEFB106B, SLC20A1P2, H2BC27P, ENSAP1, POLR3D, IRX1P1, RP11-57A24.2, DUS1L, UROC1, RP11-118H4.3, PPAT, ATP5PD, RPL36AP6, H2BC6, RP11-59E19.3, FOXD4, RP11-432M8.9, RPL38, HES6,
CARD9, LRCH1, PLD6, H3C12, KCNK16, MRPS23, RP11-498M14.2, OR7E16P, THEM6, NANOGP10, RIOX2, OPRL1, SLC17A9, VRK1, CR392000.1, LY6L, SHISAL2B, CT476828.20, QSOX2, LLGL2, AC005086.3, ACTG1P21, ANKRD20A10P, BEND4, ZNF75A,
CACNA1H, KRTAP10-9, KCNK5, OR8V1P, GALNT14, CDK8, PPP1R26P2, KCNF1, RAB39A, COA6, GNG4, DOC2A, SACK1A, ZDHHC23, UQCC5, RP11-250H24.7, TBX20, RP11-261B23.1, FAM90A22, CACNA1G, TRIM49, KCNK12, RP11-432M8.15, H2BC14, SLC44A1,
HYAL6P, FBLL1, SSU72L5, AC079355.1, ISL2, NEUROG1, RP11-415I12.2, RP11-119H12.4, LYPD2, PMPCB, TMEM97, BTBD17, HLX, TRAF3, SLIRP, CHGA, ACE, RAD51AP2, GCSHP2, BZW2, DAP3, MBLAC2, CALN1, CYP11B1, QRFPR,
EGFLAM, NPFF, EYA2, XPO5, CTD-2007F2.1, RP11-416L21.2, OR8L1P, FOXG1, NUP133, NUPR2, RMND1, H3C3, RBP4, MYCN, URB2, DDX1, CTD-2503O16.3, TEX15, NOLC1, PHF21B, PRR20A, PRR20B, PRR20D, PRR20E, TRBV22-1
